Disease: neurodevelopmental disorder with microcephaly, ataxia, and seizures
Species: Caenorhabditis elegans
Database: Alliance of Genome Resources disease annotations
Description: An autosomal recessive intellectual developmental disorder characterized by global developmental delay and early-onset seizures that has material basis in homozygous or compound heterozygous mutation in the SARS1 gene on chromosome 1p13.
Identifier: DOID:0070754
Synonyms: NEDMAS; SARS1-related condition; SARS1-related disorders
Parent terms: is a autosomal recessive intellectual developmental disorder; is a microcephaly
Evidence codes: IEA electronic annotation

Associated genes (1):
- sars-1 (putative serine--tRNA ligase, cytoplasmic): implicated via orthology, IEA based on SARS1 (Hsa)
